glomerular visceral epithelial cell development (GO:0072015)
Danio rerio, FishEnrichr library GO Biological Process GeneRIF

Set type: genes linked to the term through PubMed papers that mention both

Genes (13):
apol1, brca2, cd2ap, cdc42, dre-mir-143-1, elmo1, fat1a, nphs1, npnta, rac1a, tnksa, tnksb, usp40
